# GD3+

Organism: Homo sapiens
Source: Harmonizome dataset DGIdb Drug Targets 2026
Set type: drug
Association: protein-drug associations by data aggregation and curation
Measurement: association by data aggregation

Genes (10):
PIEZO2, TRPC1, NALCN, PIEZO1, PKD2L1, ASIC3, TRPC3, TRPM3, TRPV4, TRPC5

Link: https://dgidb.org/results?searchType=drug&searchTerms=GD3+
